TFAP2C (transcription factor AP-2 gamma)
Homo sapiens, ChEA3 tissue library, heart

Content: genes co-expressed with the factor in samples of this tissue

Co-expressed genes (300):
CFAP95 GDF3 RPRM KLRG2 GALNT3 RPL39L NLRP7 KCNK12 RPS6P12 TERF1 FOXB1 ECEL1P2 RND2 CNFN FGF19 SYT6 SLC6A15 FOXI3 CABP7 AJAP1 FOXJ1 LEFTY1 SOX21 TP73 KLK8
SNRPF CORO2A GUCA1A RP11-486M3.3 EPCAM EEF1B2P2 SOX2 PMAIP1 DRAXIN USP44 PAK1 MIS18A CENPW DOC2A PCDHA1 ESRP2 NKAIN4 NODAL NSUN5 ZFP42 MAP7 SNRPD1 JPT1 GPC4 TMEM125
CENPS-CORT GID8 TRMT112 RASGEF1A AP1M2 GNG4 RASAL1 TMEM92 ARHGEF19 SC22CB-1E7.1 KRTCAP3 VSTM2B RAD51 RTP1 TESMIN RPL31P11 RP3-406A7.3 KDF1 PABPC3 L1TD1 TMA16 SERPINB9 SMIM24 RUMY4 CLDN10
RUMY1 FOXH1 RPA3 MEIOB FAXC NMU RPS2P7 LSM6 PIMREG UBE2S NUFIP1 EPHX3 GAP43 NSUN7 RPS27A HTR1D PCDH8 TKT EPHA1 CRYGEP GLDC RP11-864N7.2 HMGB1P5 MTA3 RPS3
RPS19 SEPHS1 RPL41 PFDN4 HSP90AB6P VSIG10L RPL36A CRIPTO3 GPR160 CLDN7 XKR6 CNIH4 ECE2 ERP29 NSUN5P2 SUMO2 DPPA3 SEMA6A TXNDC17 RPL38 SELENOH RPS14 TBCA DPPA2 PRSS16
RAD9A RPS28 SELENOV RPS2P55 CCT4 GABRG2 EME1 UTF1 C19orf33 CMTM7 SPINT2 ATP12A CNMD SYCE1L GULP1 AGBL5 UBA52 RPL34 RPS23 CRYBG2 FA2H STK24 CBLC MAD2L2 RPL35A
SLC19A1 HPGD KIF5A PKMYT1 SNRPG MED15P9 F11R SEM1 RPL31 HNRNPF CRIPTO SNRPB2 PPT2-EGFL8 CAMKV RPS21 SLC7A10 SET ANKRD34B RPL10AP6 SPINT1 PTRHD1 KCNG3 RPSAP28 CAPN12 FKBP1B
B3GNT4 CLDN19 KCNH8 LHFPL4 RPL37 PHLDA2 PHC1 RPLP1 MFSD6L COPG2 ZDHHC22 PKIB BRF2 DCAF12L1 NKX1-2 TRIML2 SAE1 GABRQ C19orf84 RPL27A RPSAP4 FOXP3 ABT1 POU5F1B VASH2
LRRC75A ARG2 OCIAD2 CTD-2192J16.22 SS18L2 FBXO2 TOMM22 CTBP2 GPR87 DNMT3B S100Z RSPH9 RP11-389O22.4 TMEM200B RNASEK-C17orf49 DEGS2 ARHGEF35 AC009245.3 RPL36 FOXQ1 CD24 GATC HHLA1 MTATP8P1 RPL37A
VRTN RPS29 TFAP2A EIF2S2P3 FRAT2 RSPO2 SALL3 EMX1 CAMLG ATP6V1C2 RHOV RIMS2 ARID3A TPSG1 CCDC152 HOXA13 DMRT1 P2RY11 DLX5 PCDH11X PHF21B FOXA3 MMACHC RP11-315D16.2 OTX2
RPL12P13 TOP1MT TCF7L1 CYP2S1 ALPG CNTD1 CARMIL2 TMEM64 HNRNPA0 LARGE2 POU5F1 ERN2 ECEL1P1 TVP23A TERT NANOGP8 CLN8 FAM222B EGFL6 NACA4P DDTL FCHO1 SH2D7 PITX1 RP11-290O12.1
MMP24 ECEL1 RCE1 DPP10 RP11-341N2.5 RP11-240B13.2 ETV4 AP000568.2 POLR2E APOC1P1 RP11-758I14.3 GLCCI1 VPS72 CWC27 FAM120A2P ZIC2 LIMD2 SLC30A8 RP11-468E2.2 GPR37L1 CKMT1B XAGE2 DPPA5 PLAAT3 RPL23AP57
